# histidinol dehydrogenase activity

Organism: Escherichia coli K-12
Source: Gene Ontology annotations
Aspect: molecular function
Evidence codes: IBA biological aspect of ancestor; IDA direct assay; IEA electronic annotation

Catalysis of the reaction: H2O + L-histidinol + 2 NAD+ = 3 H+ + L-histidine + 2 NADH.

Genes annotated directly (1):
- hisD (histidinal/histidinol dehydrogenase): enables, IDA PMID:7042909; IEA; IBA

Identifier: GO:0004399
Parent terms: is a oxidoreductase activity, acting on the CH-OH group of donors, NAD or NADP as acceptor
